venous blood vessel morphogenesis (GO:0048845)
Homo sapiens, miEAA, GO Annotations indirect mature

microRNAs (113):
hsa-miR-676-3p, hsa-miR-6840-3p, hsa-miR-4286, hsa-miR-1915-3p, hsa-miR-567, hsa-miR-548j-3p, hsa-miR-650, hsa-miR-548z, hsa-miR-4740-3p, hsa-miR-3613-3p, hsa-miR-4432, hsa-miR-1228-5p, hsa-miR-25-5p, hsa-miR-2355-3p, hsa-miR-4726-3p, hsa-miR-658, hsa-miR-548bb-3p, hsa-miR-548ac, hsa-miR-4763-3p, hsa-miR-1207-3p, hsa-miR-6722-3p, hsa-miR-5589-3p, hsa-miR-548aj-3p, hsa-miR-122-3p, hsa-miR-1976,
hsa-miR-489-3p, hsa-miR-548aq-3p, hsa-miR-335-5p, hsa-miR-548h-3p, hsa-miR-7847-3p, hsa-miR-6721-5p, hsa-miR-574-5p, hsa-miR-3973, hsa-miR-6873-3p, hsa-miR-181a-5p, hsa-miR-6807-5p, hsa-miR-148b-3p, hsa-miR-6881-3p, hsa-miR-4723-3p, hsa-miR-3924, hsa-miR-552-5p, hsa-miR-4443, hsa-miR-330-3p, hsa-miR-7161-5p, hsa-miR-6780a-3p, hsa-miR-4666a-5p, hsa-miR-4778-3p, hsa-miR-4722-3p, hsa-miR-520g-3p, hsa-miR-8070,
hsa-miR-7110-3p, hsa-miR-6778-3p, hsa-miR-198, hsa-miR-670-5p, hsa-miR-1909-3p, hsa-miR-6880-5p, hsa-miR-6749-3p, hsa-miR-297, hsa-miR-3909, hsa-miR-584-3p, hsa-miR-4279, hsa-miR-190a-3p, hsa-miR-548d-3p, hsa-miR-342-5p, hsa-miR-548am-3p, hsa-miR-548u, hsa-miR-6507-3p, hsa-miR-6883-3p, hsa-miR-6760-3p, hsa-miR-646, hsa-miR-548ah-3p, hsa-miR-4787-3p, hsa-miR-675-3p, hsa-miR-7111-3p, hsa-miR-888-5p,
hsa-miR-6769b-3p, hsa-miR-6867-5p, hsa-miR-4277, hsa-miR-4524a-3p, hsa-miR-4646-3p, hsa-miR-6852-3p, hsa-miR-877-5p, hsa-miR-466, hsa-miR-377-3p, hsa-miR-6764-5p, hsa-miR-1208, hsa-miR-1277-5p, hsa-miR-548x-3p, hsa-miR-3612, hsa-miR-5011-5p, hsa-miR-520h, hsa-miR-4501, hsa-miR-3196, hsa-miR-3121-3p, hsa-miR-3180-3p, hsa-let-7b-5p, hsa-miR-6817-3p, hsa-miR-6823-5p, hsa-miR-486-3p, hsa-miR-3940-3p,
hsa-miR-223-5p, hsa-miR-2681-5p, hsa-miR-4781-5p, hsa-miR-6727-3p, hsa-miR-1207-5p, hsa-miR-5009-3p, hsa-miR-3183, hsa-miR-3180, hsa-miR-6747-3p, hsa-miR-6875-3p, hsa-miR-4326, hsa-miR-6816-5p, hsa-miR-548ae-3p
